Organism: Drosophila melanogaster
Source: Gene Ontology annotations
Aspect: molecular function
Evidence codes: IBA biological aspect of ancestor; ISS sequence or structural similarity

Genes annotated directly (1):
- Cth: enables, ISS; IBA

GO term: cystathionine gamma-lyase activity
Catalysis of the reaction: L-cystathionine + H2O = 2-oxobutanoate + L-cysteine + NH4+.
Identifier: GO:0004123
Parent terms: is a carbon-sulfur lyase activity
